# STXBP2

Organism: Homo sapiens
Source: miEAA, NPInter mature

microRNAs (11):
hsa-miR-491-3p hsa-miR-377-3p hsa-miR-612 hsa-miR-939-5p hsa-miR-3192-5p hsa-miR-3150a-3p hsa-miR-486-3p hsa-miR-122-3p hsa-miR-346 hsa-miR-541-3p hsa-miR-1976
